# FYN (FYN proto-oncogene, Src family tyrosine kinase)

Organism: Homo sapiens
Source: KEA3, BioGRID 2021 library
Content: binding partners from BioGRID

Interacting proteins (266):
TAMALIN, ERBB4, CMA1, TRIM28, PRKCI, NR3C1, MRPS12, GP6, TNF, MYH9, PTPRC, THY1, RPS6KB2, PXN, MAPT, ARHGAP32, RP9, PTPRD, KALRN, HSP90AB4P, FGFR2, TYK2, PTPN11, GNG2, PIK3R1,
CDC37, TRPC6, CTNND1, GNB1, PRPS1, ARNT, GRIN2A, JAK2, UHRF2, EPHA8, MCAM, CD244, HMGA1, DSP, SLC4A1AP, ANLN, SYK, SNRNP200, GAB3, USP7, GRB10, TECR, LCK, PTPRZ1, HEXIM1,
LIMK1, EMC1, GRIN1, TRAT1, KIF20A, MAP2, NOS1AP, NPC1, PRPF6, NPHS1, CBLB, MYO18A, TCAP, PIK3R3, EPHB3, BET1, RAF1, SDC1, TMEM185A, EPHA4, PTPN5, VAV1, SH3KBP1, SIT1, BCAR1,
TNFRSF10B, ADAM15, HSPA4, HSPA8, DTX3, MTUS2, STAT3, PTBP1, IRS1, TRIM27, C7orf25, TNFRSF1A, TRIM63, ATXN1, SLC25A41, SLAMF1, MED28, H1-4, C8orf33, TSNAX, HSPH1, VARS1, PRKACB, ECT2, TRPV4,
TOM1L1, SH2D1A, TNNT1, RPS6KA2, AHSG, IL1B, LBR, SLC25A11, SNRNP40, CTNNB1, MEOX2, SNRPD2, GRIN2B, HSPA1A, KHDRBS1, CD2, KIT, CDK1, FAM90A1, ABCE1, MS4A1, CHMP4B, IL7R, HAVCR1, EPHA3,
KCNA5, PRKCQ, PRDX2, TRAF6, PTPRA, CHRNA7, SNRPG, PDE4D, PIK3R2, DLGAP4, MAPRE1, CAD, PLEKHA4, MAT2A, CBL, CD226, RPS6KA1, PRPSAP2, DDX23, PLCG1, HSP90AA4P, ACBD7, ZAP70, CD36, PTPRF,
KCNA2, PTK2, DOK2, GJB7, PECAM1, TMA7, NEDD9, RACK1, CTLA4, TMEM132A, SDC3, FRK, EFS, SRC, SERBP1, RPL10, WBP11, CCNL2, IGHA1, UNC119, CBLC, HRAS, ANKRD12, ERRFI1, SH3BP2,
NEDD4, ITK, EFTUD2, EEF2, VAV2, PCDHGC3, SOCS1, FAS, KIF23, CD44, SOS1, TUBA3C, CD247, ILF3, CD3D, PLCG2, MEPCE, KCNA4, LARP7, HSP90AA1, RPS6KA3, PRPS2, CCAR2, HNRNPA1, FYB1,
CD3G, HSPA5, TNK2, ADD2, CAV1, DDX39B, PRPSAP1, FASLG, LRRIQ1, CD5, BAG4, SART1, HSP90AB3P, MED21, GRM1, PRUNE2, BCL3, PRKCD, NMT1, IFITM3, HSP90AB1, IVNS1ABP, PRPF8, WAS, HOXB5,
NDFIP2, DAG1, MAG, SNCA, SKAP2, TRIM55, CDH1, PRMT6, CD2BP2, KIF11, ITCH, DLG4, PAG1, LAT, SUV39H1, PTK2B, NPM1, EIF5, PRMT8, NTRK2, HNRNPA0, YES1, HNRNPA1L2, ENO1, IKBKG,
CSK, PDGFRB, HSP90B1, CSF1R, PMS2, SLC4A8, KIF14, KDM1A, CCDC8, ITGA3, CLTC, BTK, FBL, SKAP1, FYN, ZNFX1
